Organism: Homo sapiens
Source: Harmonizome dataset Roadmap Epigenomics Histone Modification Site Profiles
Set type: histone modification site profile
Association: gene-histone modification site profile associations by modification of histone near gene in cell or tissue
Measurement: histone DNA-binding by ChIP-seq

Genes (788):
ZNF804A, LONRF3, C11orf86, TBXA2R, CMKLR1, MIR4274, SCIN, SLC7A9, CADM2, COL6A2, TMC8, SLC49A3, CPAMD8, KCNV1, TMEM229A, ADM5, GLOD5, C9orf50, MIR4497, MGLL, PCDHGA11, CHST9, H2AC13, SNX32, SCGB3A1,
MAPT, EEF1DP3, STARD8, INPP4B, F2RL1, MIR376C, FSTL5, MIF, BMP8B, SLC2A14, LOXL2, RNF212, FREM3, TRPM3, LOC554223, PPP1R42, GPR88, LOC653486, EFNA2, FRMD3, SERPING1, MAL2, RARRES2, GALNTL6, HEY2,
TMEM26, MIR92A2, ANKRD45, PCP4L1, UPK3A, TFAP2E, CLEC10A, TSC22D3, ABCG2, ADAMTS9, GUCY1A1, FOXR2, C1QTNF12, CDH7, SNX22, DOCK10, IGFBP1, MISP, VPREB1, CDK5R1, SLC5A2, C3orf70, CA5B, NMRK2, CD300LG,
GRM3, IL32, PRUNE2, OR1N2, CPNE4, LOC727710, SV2A, EPDR1, AGBL4, PALM2AKAP2, MATK, FXYD5, TMEM125, CPXM2, NGF, BHLHA15, CPVL, MATN3, NOG, PSKH2, SYT14, TGM2, AMOTL2, CSF2RB, CACTIN-AS1,
OR8B8, PTPRE, RBP1, CNN3, COL4A2, APOE, FOXI2, PRPS1, DDAH1, E2F8, FABP1, RGS8, WFIKKN2, FOXA1, PMAIP1, NMU, CXCR1, COL18A1, SYT17, C2CD2, PCGF2, DDX25, MAFB, BTC, EPHA6,
GRM5, LOC100129924, CXCR2, LDLR, KCNJ11, NOL4, CRHR2, CNTN5, CCDC85A, OR4D1, FUT7, ARHGEF28, TPBG, RSPH4A, NKX2-4, LRRC10B, MAPK13, LRRC55, RNF152, PDLIM4, ARHGEF16, RTBDN, PLA2G3, CFAP69, CNR1,
RELN, LHX5, SLAMF8, KMT5C, ADORA2B, TNNI3, ZNF365, MGC45800, MOGAT1, PCSK2, REPS2, MPP3, ABCG4, DSCAM, GPR83, SPTSSB, FAT4, LRRC25, FRMD4B, SHTN1, SPMIP5, PTPN14, NRG2, ARHGAP10, GDF10,
IL10, ARHGEF40, SLC35A2, TEX13A, PRSS8, ENOX1, H1-5, AVPR1B, C14orf39, TRIB3, CAVIN1, SDSL, OGT, LOC100507472, ANOS1, PIP5K1B, FMN2, SLC34A2, MCC, HPSE, SYT10, ITPR3, RIPOR1, EYA4, MOCS1,
KLHL29, GNG13, GUCY1A2, ZBTB8A, OSMR, GRM6, GPR63, EPHA3, TEAD2, PLLP, VSIG1, RIMS2, RPP25, FAM47E-STBD1, PLEKHA7, ABCD1, RAI2, PARM1, CCDC68, LOC729966, SERPINA3, PTPRR, PCDHAC2, FAM184B, MOGAT3,
HTR2C, ESRRG, MIR376A2, PGR, GNMT, GIMAP8, CLEC4M, TMEM176A, TMEM63C, KRT8, GJB1, ZNF185, CHL1, DPYSL3, B4GALNT4, BSN-DT, SLC27A2, GJA5, AKAIN1, SOWAHD, MIR1-1, HSPA2, TMEM130, FOXQ1, STK33,
PRIMA1, LUZP2, PSTPIP1, AIFM3, GNA14, IGF2BP3, CCDC170, ASPHD1, NFATC2, BCAT1, KCNJ3, CALHM6, MMRN2, DEFB136, FHIP1A, GRB10, C3orf80, KCNB2, PRSS33, PCDH17, SLC8A3, SP9, CACNA1D, NALCN, GH2,
RPL36A, LRRC8C, LINC02872, HHEX, MRGPRF, TSHZ2, MUC4, PLA2G2E, CITED4, LINC00336, DLGAP1, SGCZ, CADPS, SFMBT2, MRPL10, PLA2G7, ZNF629, MYO7A, RAB9B, SNX12, TDRP, H2BC10, F11R, DOC2GP, ERICH3,
CREB3L1, CKM, CTXN2, ATP1B1, GREB1L, FBN3, STX11, GPSM1, PLAAT5, NINJ2, NFAM1, MSC, SHISAL2A, SAXO4, OSBP2, LAMC2, TBC1D8B, TMEM51-AS1, MKX, ADAMTS3, CLEC3B, PLAC9, LILRA4, ARMCX4, LOC375196,
RGS6, MYO1F, CDX4, IL17D, FGF2, KCNH8, COX6A2, SLC22A7, CA14, DMGDH, HIC1, GABRE, H2AP, CFAP157, EGR2, ROCK1P1, CNKSR2, F5, IGFL3, NSUN7, ACTC1, GLDC, KCTD19, MIR1179, KCNH1,
ANXA6, SPINT1, B3GNT9, LPAR2, PYDC1, ANKRD29, CHRNA5, NCAM2, DDIT4L, LMO1, RAMP1, TMEM51, LAMC1, LPAR1, LRRC34, PIM2, SYDE2, ITM2A, TYMS, TDRD9, HAMP, HS3ST1, CHST4, TBKBP1, JAM3,
CTSV, SUSD5, ENDOV, CNMD, MECOM, CORO2A, FNBP1L, MIR4740, ROBO2, CNTNAP2, GAS7, EGFL7, KCNN3, SMIM10L2A, NRG3, SEMA5A, SEMA6D, UCP1, SHANK3, FGF14, SNCAIP, LOC100128682, DPP6, IL11, CRH,
CTHRC1, CHMP4C, AKR7L, MAP6, SHISA8, PRR35, GALP, DBF4B, EFNA1, ACHE, CHRM4, EFHC2, NACAD, IL27RA, FGF4, BEAN1, KNCN, ACAP1, LHX1, ABHD12B, PKP3, SLC35G2, ACP5, DGCR6, SGCE,
SLC16A3, MIR4329, RAP2C, PROP1, VRTN, POPDC1-AS1, TRABD2A, C2CD4A, SKAP2, PPFIA2, OLFM2, OXGR1, RASSF5, AMER1, CRYAB, SPR, CCN4, SYNPO2, MGARP, MPP1, SDR16C5, ADARB2, CIROZ, GOLGA8B, RHOBTB1,
ADGRG3, PDE1B, MIR206, CYBRD1, ADGRG6, CA8, SLC66A1LP, JUN, LOC399815, CYP2F1, LRRC8C-DT, GHSR, ADRA1A, MIRLET7F2, ADCY2, FOXA3, CCKBR, SLC26A5, TMEFF2, LINC00272, TUBB6, ADAMTS15, THBS1, LOC100133461, TRHDE,
SEMA3G, LNX1, ST6GAL1, PLCXD3, LOC100505622, PAMR1, TMEM196, FAM24B, RNF183, SLCO2A1, OPRM1, MIR19B2, SLC4A11, NPM2, RPS6KA3, LHFPL1, VSNL1, LILRB2, ALK, CHST3, WNT7A, CHAT, PEG10, ADGRG2, RALYL,
CLDN9, WWTR1-AS1, CCNI2, EPHB4, RPL36A-HNRNPH2, RAI14, NPR3, PTPRZ1, NCS1, B3GALT5-AS1, ENTREP2, SCGB1C1, MYF5, ABCC13, CCNB3, CLDN3, ZDHHC8BP, ACCSL, BMPR1B, GALNT3, ECRG4, GRP, LEP, DHDH, CLPSL1,
KCNQ4, MYO5A, EFS, ADAM23, SPTBN4, GAB3, RERG, FST, MACROH2A2, GCKR, MIR551A, FAM149A, ITGA4, PTHLH, TMEM108, ASPRV1, SULT2B1, LOC643201, GATA6, FGF10, KCNC4, GRID2, TRPV4, GFRA3, EPX,
DYNC1LI2, DRD1, GRPR, RHOB, LOC440461, LAYN, CACHD1, FGF20, CFAP95, SERTM1, VAV3, LOC389332, NPY2R, MTMR7, ZSCAN18, POU2F2, CNN1, KRTAP4-4, MIXL1, KCNA4, FMOD, KCNMB4, DNER, MIR595, DAGLA,
LDOC1, TLL2, TREM1, ELN, FERMT1, PAGE5, MIR363, SIM2, SLC22A3, KY, GPR101, GALNT18, KCTD14, KRTAP5-9, TNN, GRM8, CCDC27, GP5, KCNIP2, POU4F3, TMEM132C, IRAK3, BATF, BHMT2, ST3GAL1,
FAM169A, GPRC5A, LYPD3, PLA2G2F, EVC2, LONRF2, CHN1, SLC34A3, CSRP2, XK, SGK1, HS3ST3A1, OSBPL6, LOC392232, NLGN2, WFDC2, TMEM277P, SH2D3A, PAK5, GNGT2, ISM2, SLC16A5, DMRTA2, CPNE9, FAM120A2P,
AP1M2, MIR190B, ACTN1, RTN2, MIR379, PTPN5, IGFBP6, RIMS1, DUSP10, SPEM1, LOC284933, AP1S2, SLC6A15, SYDE1, OAF, TLL1, MAL, LOC100192426, ADAMTS5, PENK, LOC100294362, LATS2, POU2AF3, GBX2, MEIOC,
KRT37, XAGE5, TRPC4, LOC284798, BIRC7, BCAM, TMEM31, CRYBA2, SLFN11, PRXL2A, COLCA1, PDGFRL, SLC30A10, MEOX2, OCSTAMP, CTDSPL, A1BG, MIR34B, DKFZP434A062, LOC100126784, BCL2L10, FAM24B-CUZD1, SAT1, MAP1B, TM6SF2,
CHST13, KCNQ3, DSC3, ANKRD34C, FRRS1L, GPR25, RBPMS, LYPD5, ATP8B1, SEMA7A, ST3GAL6, WFDC9, ELAVL3, RAB31, UBASH3B, B3GAT2, HSPA12B, IL1RAPL2, ATRNL1, IL1RAPL1, RRAGD, SEPTIN5, ITGB1BP2, KIAA1549, IFITM5,
TAFAZZIN, FOXD3, MYRIP, VASH1, HRH2, SLC26A8, NRROS, CACNA1S, PIANP, COL11A1, CHGB, GIPC3, MIR34C, HMCN1, COL14A1, LRATD1, LRRC46, ZNF711, VWA2, CCNA1, PAX4, GPR62, ACTA1, BEST2, RAMP2,
NMBR, MCHR2, CADM3, ZMAT4, TMEM45B, QRFPR, C7orf57, GULP1, LOC149950, ZNF275, DOCK8-AS1, PGAM2, AMPH, ANKRD18B, SLC7A2, COPZ2, PLXDC2, PNCK, SRD5A2, GPR39, STYK1, KIT, CFAP144, LCN8, LINGO3,
MSRB3, DKK2, TEKT2, PRSS22, SPTB, SLCO5A1, KCNH7, SMAD1, NTNG1, SERPINA12, CHST2, ACTRT2, DGKZ, CR1, CNFN, MT1G, LINC00421, ELOVL2, NETO2, PRM3, ADAMTS1, INSM1, BICC1, TRPM8, ANXA2P2,
LOC286189, SAMD14, TTLL7, SMIM24, COL1A2, LOC100129935, FAM110B, BSN, MIR4792, IL12B, CTNNA2, TMEM114, ZNF853

Gene set: H3K27me3_Rectal Smooth Muscle
